microRNA set: FAM13A
Species: Homo sapiens
Database: miEAA, miRTarBase mature

microRNAs (23):
hsa-miR-4291, hsa-miR-10b-5p, hsa-miR-181d-5p, hsa-miR-2115-5p, hsa-miR-615-3p, hsa-miR-181b-5p, hsa-miR-4777-3p, hsa-miR-2355-5p, hsa-miR-181a-5p, hsa-miR-181c-5p, hsa-miR-4262, hsa-miR-543, hsa-miR-1301-3p, hsa-miR-558, hsa-miR-3143, hsa-miR-4446-5p, hsa-miR-302c-5p, hsa-miR-6721-5p, hsa-miR-3908, hsa-miR-4660, hsa-miR-3679-3p, hsa-miR-5047, hsa-miR-545-3p
